Relations of Homo sapiens TRIM67 in curated interaction databases, through Pathway Commons (part 6 of 6)

TRIM67 interacts with STK24 (BioGRID) [PMID 36215168]; STK3 (BioGRID) [PMID 36215168]; STK38 (BioGRID) [PMID 36215168]; STK38L (BioGRID) [PMID 36215168]; STK39 (BioGRID) [PMID 36215168]; STK4 (BioGRID) [PMID 36215168]; STMN1 (BioGRID) [PMID 36215168]; STMN2 (BioGRID) [PMID 36215168]; STOM (BioGRID) [PMID 36215168]; STOML2 (BioGRID) [PMID 36215168]; STON2 (BioGRID) [PMID 36215168]; STRAP (BioGRID) [PMID 36215168]; STRBP (BioGRID) [PMID 36215168]; STRIP1 (BioGRID) [PMID 36215168]; STRN (BioGRID) [PMID 36215168]; STRN3 (BioGRID) [PMID 36215168]; STRN4 (BioGRID) [PMID 36215168]; STT3A (BioGRID) [PMID 36215168]; STT3B (BioGRID) [PMID 36215168]; STUB1 (BioGRID) [PMID 36215168]; STX12 (BioGRID) [PMID 36215168]; STX16 (BioGRID) [PMID 36215168]; STX16-NPEPL1 (BioGRID) [PMID 36215168]; STX18 (BioGRID) [PMID 36215168]; STX4 (BioGRID) [PMID 36215168].
TRIM67 interacts with STX5 (BioGRID) [PMID 36215168]; STX6 (BioGRID) [PMID 36215168]; STX7 (BioGRID) [PMID 36215168]; STXBP1 (BioGRID) [PMID 36215168]; STXBP3 (BioGRID) [PMID 36215168]; SUB1 (BioGRID) [PMID 36215168]; SUCLA2 (BioGRID) [PMID 36215168]; SUCLG1 (BioGRID) [PMID 36215168]; SUCLG2 (BioGRID) [PMID 36215168]; SUGP2 (BioGRID) [PMID 36215168]; SUGT1 (BioGRID) [PMID 36215168]; SULF2 (BioGRID) [PMID 36215168]; SUMF1 (BioGRID) [PMID 36215168]; SUMF2 (BioGRID) [PMID 36215168]; SUMO2 (BioGRID) [PMID 36215168]; SUN1 (BioGRID) [PMID 36215168]; SUN2 (BioGRID) [PMID 36215168]; SUPT16H (BioGRID) [PMID 36215168]; SUPT5H (BioGRID) [PMID 36215168]; SUPT6H (BioGRID) [PMID 36215168]; SUPV3L1 (BioGRID) [PMID 36215168]; SURF1 (BioGRID) [PMID 36215168]; SURF4 (BioGRID) [PMID 36215168]; SURF6 (BioGRID) [PMID 36215168]; SUZ12 (BioGRID) [PMID 36215168].
TRIM67 interacts with SV2A (BioGRID) [PMID 36215168]; SWAP70 (BioGRID) [PMID 36215168]; SYAP1 (BioGRID) [PMID 36215168]; SYDE1 (BioGRID) [PMID 36215168]; SYMPK (BioGRID) [PMID 36215168]; SYNCRIP (BioGRID) [PMID 36215168]; SYNE1 (BioGRID) [PMID 36215168]; SYNE2 (BioGRID) [PMID 36215168]; SYNE3 (BioGRID) [PMID 36215168]; SYNJ1 (BioGRID) [PMID 36215168]; SYNJ2BP (BioGRID) [PMID 36215168]; SYNJ2BP-COX16 (BioGRID) [PMID 36215168]; SYNM (BioGRID) [PMID 36215168]; SYPL1 (BioGRID) [PMID 36215168]; SYT1 (BioGRID) [PMID 36215168]; SYT11 (BioGRID) [PMID 36215168]; SYVN1 (BioGRID) [PMID 36215168]; SZRD1 (BioGRID) [PMID 36215168]; TAB1 (BioGRID) [PMID 36215168]; TACC1 (BioGRID) [PMID 36215168]; TACC2 (BioGRID) [PMID 36215168]; TACC3 (BioGRID) [PMID 36215168]; TACO1 (BioGRID) [PMID 36215168]; TAF1 (BioGRID) [PMID 36215168]; TAF15 (BioGRID) [PMID 36215168].
TRIM67 interacts with TAF1L (BioGRID) [PMID 36215168]; TAF5 (BioGRID) [PMID 36215168]; TAF6 (BioGRID) [PMID 36215168]; TAF6L (BioGRID) [PMID 36215168]; TAF7 (BioGRID) [PMID 36215168]; TAGLN2 (BioGRID) [PMID 36215168]; TAGLN3 (BioGRID) [PMID 36215168]; TALDO1 (BioGRID) [PMID 36215168]; TAMM41 (BioGRID) [PMID 36215168]; TANC1 (BioGRID) [PMID 36215168]; TANC2 (BioGRID) [PMID 36215168]; TAOK1 (BioGRID) [PMID 36215168]; TAOK3 (BioGRID) [PMID 36215168]; TAP1 (BioGRID) [PMID 36215168]; TAP2 (BioGRID) [PMID 36215168]; TAPBP (BioGRID) [PMID 36215168]; TAPBPL (BioGRID) [PMID 36215168]; TARDBP (BioGRID) [PMID 36215168]; TARS1 (BioGRID) [PMID 36215168]; TARS2 (BioGRID) [PMID 36215168]; TARS3 (BioGRID) [PMID 36215168]; TASOR (BioGRID) [PMID 36215168]; TASOR2 (BioGRID) [PMID 36215168]; TATDN1 (BioGRID) [PMID 36215168]; TAX1BP1 (BioGRID) [PMID 36215168].
TRIM67 interacts with TBC1D1 (BioGRID) [PMID 36215168]; TBC1D10B (BioGRID) [PMID 36215168]; TBC1D13 (BioGRID) [PMID 36215168]; TBC1D15 (BioGRID) [PMID 36215168]; TBC1D17 (BioGRID) [PMID 36215168]; TBC1D2 (BioGRID) [PMID 36215168]; TBC1D24 (BioGRID) [PMID 36215168]; TBC1D4 (BioGRID) [PMID 36215168]; TBC1D5 (BioGRID) [PMID 36215168]; TBC1D9B (BioGRID) [PMID 36215168]; TBCA (BioGRID) [PMID 36215168]; TBCB (BioGRID) [PMID 36215168]; TBCC (BioGRID) [PMID 36215168]; TBCD (BioGRID) [PMID 36215168]; TBCE (BioGRID) [PMID 36215168]; TBK1 (BioGRID) [PMID 36215168]; TBL1XR1 (BioGRID) [PMID 36215168]; TBL1Y (BioGRID) [PMID 36215168]; TBL2 (BioGRID) [PMID 36215168]; TBL3 (BioGRID) [PMID 36215168]; TBRG4 (BioGRID) [PMID 36215168]; TCAF1 (BioGRID) [PMID 36215168]; TCAF2 (BioGRID) [PMID 36215168]; TCEA1 (BioGRID) [PMID 36215168]; TCERG1 (BioGRID) [PMID 36215168].
TRIM67 interacts with TCF25 (BioGRID) [PMID 36215168]; TCOF1 (BioGRID) [PMID 36215168]; TCP1 (BioGRID) [PMID 36215168]; TCP11L1 (BioGRID) [PMID 36215168]; TDP1 (BioGRID) [PMID 36215168]; TDRKH (BioGRID) [PMID 36215168]; TECPR1 (BioGRID) [PMID 36215168]; TECPR2 (BioGRID) [PMID 36215168]; TECR (BioGRID) [PMID 36215168]; TELO2 (BioGRID) [PMID 36215168]; TENM3 (BioGRID) [PMID 36215168]; TERF2 (BioGRID) [PMID 36215168]; TERF2IP (BioGRID) [PMID 36215168]; TEX10 (BioGRID) [PMID 36215168]; TEX2 (BioGRID) [PMID 36215168]; TEX264 (BioGRID) [PMID 36215168]; TF (BioGRID) [PMID 36215168]; TFB1M (BioGRID) [PMID 36215168]; TFB2M (BioGRID) [PMID 36215168]; TFCP2 (BioGRID) [PMID 36215168]; TFG (BioGRID) [PMID 36215168]; TFIP11 (BioGRID) [PMID 36215168]; TFRC (BioGRID) [PMID 36215168]; TGFB1I1 (BioGRID) [PMID 36215168]; TGFBR2 (BioGRID) [PMID 36215168].
TRIM67 interacts with TGFBRAP1 (BioGRID) [PMID 36215168]; TGM2 (BioGRID) [PMID 36215168]; TGOLN2 (BioGRID) [PMID 36215168]; TGS1 (BioGRID) [PMID 36215168]; THADA (BioGRID) [PMID 36215168]; THAP12 (BioGRID) [PMID 36215168]; THEM6 (BioGRID) [PMID 36215168]; THG1L (BioGRID) [PMID 36215168]; THNSL1 (BioGRID) [PMID 36215168]; THOC1 (BioGRID) [PMID 36215168]; THOC2 (BioGRID) [PMID 36215168]; THOC3 (BioGRID) [PMID 36215168]; THOC5 (BioGRID) [PMID 36215168]; THOC6 (BioGRID) [PMID 36215168]; THOP1 (BioGRID) [PMID 36215168]; THRAP3 (BioGRID) [PMID 36215168]; THTPA (BioGRID) [PMID 36215168]; THUMPD1 (BioGRID) [PMID 36215168]; THUMPD3 (BioGRID) [PMID 36215168]; THY1 (BioGRID) [PMID 36215168]; TIA1 (BioGRID) [PMID 36215168]; TIAL1 (BioGRID) [PMID 36215168]; TICAM2 (BioGRID) [PMID 36215168]; TIGAR (BioGRID) [PMID 36215168]; TIMELESS (BioGRID) [PMID 36215168].
TRIM67 interacts with TIMM23 (BioGRID) [PMID 36215168]; TIMM23B (BioGRID) [PMID 36215168]; TIMM29 (BioGRID) [PMID 36215168]; TIMM44 (BioGRID) [PMID 36215168]; TIMM50 (BioGRID) [PMID 36215168]; TIPRL (BioGRID) [PMID 36215168]; TJP1 (BioGRID) [PMID 36215168]; TJP2 (BioGRID) [PMID 36215168]; TK1 (BioGRID) [PMID 36215168]; TKFC (BioGRID) [PMID 36215168]; TKT (BioGRID) [PMID 36215168]; TLE1 (BioGRID) [PMID 36215168]; TLE4 (BioGRID) [PMID 36215168]; TLN1 (BioGRID) [PMID 36215168]; TLN2 (BioGRID) [PMID 36215168]; TM9SF1 (BioGRID) [PMID 36215168]; TM9SF2 (BioGRID) [PMID 36215168]; TM9SF3 (BioGRID) [PMID 36215168]; TM9SF4 (BioGRID) [PMID 36215168]; TMA16 (BioGRID) [PMID 36215168]; TMBIM6 (BioGRID) [PMID 36215168]; TMCO1 (BioGRID) [PMID 36215168]; TMED1 (BioGRID) [PMID 36215168]; TMED10 (BioGRID) [PMID 36215168]; TMED2 (BioGRID) [PMID 36215168].
TRIM67 interacts with TMED4 (BioGRID) [PMID 36215168]; TMED7 (BioGRID) [PMID 36215168]; TMED7-TICAM2 (BioGRID) [PMID 36215168]; TMED8 (BioGRID) [PMID 36215168]; TMED9 (BioGRID) [PMID 36215168]; TMEM106B (BioGRID) [PMID 36215168]; TMEM109 (BioGRID) [PMID 36215168]; TMEM120A (BioGRID) [PMID 36215168]; TMEM120B (BioGRID) [PMID 36215168]; TMEM131 (BioGRID) [PMID 36215168]; TMEM14C (BioGRID) [PMID 36215168]; TMEM158 (BioGRID) [PMID 36215168]; TMEM165 (BioGRID) [PMID 36215168]; TMEM168 (BioGRID) [PMID 36215168]; TMEM205 (BioGRID) [PMID 36215168]; TMEM209 (BioGRID) [PMID 36215168]; TMEM214 (BioGRID) [PMID 36215168]; TMEM245 (BioGRID) [PMID 36215168]; TMEM259 (BioGRID) [PMID 36215168]; TMEM276 (BioGRID) [PMID 36215168]; TMEM30A (BioGRID) [PMID 36215168]; TMEM33 (BioGRID) [PMID 36215168]; TMEM41B (BioGRID) [PMID 36215168]; TMEM43 (BioGRID) [PMID 36215168]; TMEM68 (BioGRID) [PMID 36215168].
TRIM67 interacts with TMEM87A (BioGRID) [PMID 36215168]; TMEM97 (BioGRID) [PMID 36215168]; TMF1 (BioGRID) [PMID 36215168]; TMLHE (BioGRID) [PMID 36215168]; TMOD3 (BioGRID) [PMID 36215168]; TMPO (BioGRID) [PMID 36215168]; TMSB10 (BioGRID) [PMID 36215168]; TMSB4X (BioGRID) [PMID 36215168]; TMT1A (BioGRID) [PMID 36215168]; TMT1B (BioGRID) [PMID 36215168]; TMTC3 (BioGRID) [PMID 36215168]; TMUB1 (BioGRID) [PMID 36215168]; TMX1 (BioGRID) [PMID 36215168]; TMX2 (BioGRID) [PMID 36215168]; TMX3 (BioGRID) [PMID 36215168]; TMX4 (BioGRID) [PMID 36215168]; TNC (BioGRID) [PMID 36215168]; TNFAIP3 (BioGRID) [PMID 36215168]; TNFRSF10B (BioGRID) [PMID 36215168]; TNIK (BioGRID) [PMID 36215168]; TNKS1BP1 (BioGRID) [PMID 36215168]; TNPO1 (BioGRID) [PMID 36215168]; TNPO2 (BioGRID) [PMID 36215168]; TNPO3 (BioGRID) [PMID 36215168]; TNS1 (BioGRID) [PMID 36215168].
TRIM67 interacts with TOE1 (BioGRID) [PMID 36215168]; TOLLIP (BioGRID) [PMID 36215168]; TOM1 (BioGRID) [PMID 36215168]; TOM1L2 (BioGRID) [PMID 36215168]; TOMM22 (BioGRID) [PMID 36215168]; TOMM34 (BioGRID) [PMID 36215168]; TOMM40 (BioGRID) [PMID 36215168]; TOMM70 (BioGRID) [PMID 36215168]; TONSL (BioGRID) [PMID 36215168]; TOP1 (BioGRID) [PMID 36215168]; TOP2A (BioGRID) [PMID 36215168]; TOP2B (BioGRID) [PMID 36215168]; TOP3A (BioGRID) [PMID 36215168]; TOR1A (BioGRID) [PMID 36215168]; TOR1AIP1 (BioGRID) [PMID 36215168]; TOR1AIP2 (BioGRID) [PMID 36215168]; TOR1B (BioGRID) [PMID 36215168]; TOR3A (BioGRID) [PMID 36215168]; TOX3 (BioGRID) [PMID 36215168]; TOX4 (BioGRID) [PMID 36215168]; TP53 (BioGRID) [PMID 31239268]; TP53BP1 (BioGRID) [PMID 36215168]; TP53I3 (BioGRID) [PMID 36215168]; TP53RK (BioGRID) [PMID 36215168]; TPBG (BioGRID) [PMID 36215168].
TRIM67 interacts with TPD52L2 (BioGRID) [PMID 36215168]; TPI1 (BioGRID) [PMID 36215168]; TPM3 (BioGRID) [PMID 36215168]; TPM4 (BioGRID) [PMID 36215168]; TPMT (BioGRID) [PMID 36215168]; TPP1 (BioGRID) [PMID 36215168]; TPP2 (BioGRID) [PMID 36215168]; TPR (BioGRID) [PMID 36215168]; TPRKB (BioGRID) [PMID 36215168]; TPT1 (BioGRID) [PMID 36215168]; TPX2 (BioGRID) [PMID 36215168]; TRA2A (BioGRID) [PMID 36215168]; TRA2B (BioGRID) [PMID 36215168]; TRABD (BioGRID) [PMID 36215168]; TRAF2 (BioGRID) [PMID 36215168]; TRAF6 (BioGRID) [PMID 36215168]; TRAFD1 (BioGRID) [PMID 36215168]; TRAM1 (BioGRID) [PMID 36215168]; TRAP1 (BioGRID) [PMID 36215168]; TRAPPC10 (BioGRID) [PMID 36215168]; TRAPPC11 (BioGRID) [PMID 36215168]; TRAPPC3 (BioGRID) [PMID 36215168]; TRAPPC4 (BioGRID) [PMID 36215168]; TRAPPC5 (BioGRID) [PMID 36215168]; TRAPPC8 (BioGRID) [PMID 36215168].
TRIM67 interacts with TREX1 (BioGRID) [PMID 36215168]; TRIM16 (BioGRID) [PMID 36215168]; TRIM16L (BioGRID) [PMID 36215168]; TRIM2 (BioGRID) [PMID 36215168]; TRIM21 (BioGRID) [PMID 36215168]; TRIM24 (BioGRID) [PMID 36215168]; TRIM25 (BioGRID) [PMID 36215168]; TRIM26 (BioGRID) [PMID 36215168]; TRIM28 (BioGRID) [PMID 36215168]; TRIM3 (BioGRID) [PMID 36215168]; TRIM32 (BioGRID) [PMID 36215168]; TRIM33 (BioGRID) [PMID 36215168]; TRIM36 (BioGRID) [PMID 36215168]; TRIM4 (BioGRID) [PMID 36215168]; TRIM46 (BioGRID) [PMID 36215168]; TRIM47 (BioGRID) [PMID 36215168]; TRIM5 (BioGRID) [PMID 36215168]; TRIM56 (BioGRID) [PMID 36215168]; TRIM65 (BioGRID) [PMID 36215168]; TRIM9 (BioGRID) [PMID 36215168]; TRIO (BioGRID) [PMID 36215168]; TRIP10 (BioGRID) [PMID 36215168]; TRIP11 (BioGRID) [PMID 36215168]; TRIP12 (BioGRID) [PMID 36215168]; TRIP13 (BioGRID) [PMID 36215168].
TRIM67 interacts with TRIP4 (BioGRID) [PMID 36215168]; TRIP6 (BioGRID) [PMID 36215168]; TRIR (BioGRID) [PMID 36215168]; TRMT1 (BioGRID) [PMID 36215168]; TRMT10A (BioGRID) [PMID 36215168]; TRMT10C (BioGRID) [PMID 36215168]; TRMT11 (BioGRID) [PMID 36215168]; TRMT112 (BioGRID) [PMID 36215168]; TRMT1L (BioGRID) [PMID 36215168]; TRMT2A (BioGRID) [PMID 36215168]; TRMT5 (BioGRID) [PMID 36215168]; TRMT6 (BioGRID) [PMID 36215168]; TRMT61A (BioGRID) [PMID 36215168]; TRMU (BioGRID) [PMID 36215168]; TRNT1 (BioGRID) [PMID 36215168]; TRPV1 (BioGRID) [PMID 36215168]; TRRAP (BioGRID) [PMID 36215168]; TRUB1 (BioGRID) [PMID 36215168]; TRUB2 (BioGRID) [PMID 36215168]; TSC2 (BioGRID) [PMID 36215168]; TSFM (BioGRID) [PMID 36215168]; TSG101 (BioGRID) [PMID 36215168]; TSN (BioGRID) [PMID 36215168]; TSNAX (BioGRID) [PMID 36215168]; TSPAN3 (BioGRID) [PMID 36215168].
TRIM67 interacts with TSPAN9 (BioGRID) [PMID 36215168]; TSR1 (BioGRID) [PMID 36215168]; TST (BioGRID) [PMID 36215168]; TTC1 (BioGRID) [PMID 36215168]; TTC13 (BioGRID) [PMID 36215168]; TTC27 (BioGRID) [PMID 36215168]; TTC28 (BioGRID) [PMID 36215168]; TTC4 (BioGRID) [PMID 36215168]; TTC5 (BioGRID) [PMID 36215168]; TTC7B (BioGRID) [PMID 36215168]; TTI1 (BioGRID) [PMID 36215168]; TTI2 (BioGRID) [PMID 36215168]; TTL (BioGRID) [PMID 36215168]; TTLL12 (BioGRID) [PMID 36215168]; TTN (BioGRID) [PMID 36215168]; TTYH3 (BioGRID) [PMID 36215168]; TUBA1A (BioGRID) [PMID 36215168]; TUBA1B (BioGRID) [PMID 36215168]; TUBA1C (BioGRID) [PMID 36215168]; TUBA3C (BioGRID) [PMID 36215168]; TUBA3E (BioGRID) [PMID 36215168]; TUBA4A (BioGRID) [PMID 36215168]; TUBA8 (BioGRID) [PMID 36215168]; TUBB (BioGRID) [PMID 36215168]; TUBB2A (BioGRID) [PMID 36215168].
TRIM67 interacts with TUBB2B (BioGRID) [PMID 36215168]; TUBB3 (BioGRID) [PMID 36215168]; TUBB4A (BioGRID) [PMID 36215168]; TUBB4B (BioGRID) [PMID 36215168]; TUBB6 (BioGRID) [PMID 36215168]; TUBB8 (BioGRID) [PMID 36215168]; TUBG1 (BioGRID) [PMID 36215168]; TUBG2 (BioGRID) [PMID 36215168]; TUBGCP2 (BioGRID) [PMID 36215168]; TUBGCP3 (BioGRID) [PMID 36215168]; TUBGCP4 (BioGRID) [PMID 36215168]; TUFM (BioGRID) [PMID 36215168]; TUT1 (BioGRID) [PMID 36215168]; TUT4 (BioGRID) [PMID 36215168]; TUT7 (BioGRID) [PMID 36215168]; TWF1 (BioGRID) [PMID 36215168]; TWF2 (BioGRID) [PMID 36215168]; TXLNA (BioGRID) [PMID 36215168]; TXLNG (BioGRID) [PMID 36215168]; TXN (BioGRID) [PMID 36215168]; TXNDC12 (BioGRID) [PMID 36215168]; TXNDC15 (BioGRID) [PMID 36215168]; TXNDC17 (BioGRID) [PMID 36215168]; TXNDC5 (BioGRID) [PMID 36215168]; TXNDC9 (BioGRID) [PMID 36215168].
TRIM67 interacts with TXNL1 (BioGRID) [PMID 36215168]; TXNRD1 (BioGRID) [PMID 36215168]; TXNRD2 (BioGRID) [PMID 36215168]; TYMS (BioGRID) [PMID 36215168]; TYSND1 (BioGRID) [PMID 36215168]; U2AF1 (BioGRID) [PMID 36215168]; U2AF2 (BioGRID) [PMID 36215168]; U2SURP (BioGRID) [PMID 36215168]; UACA (BioGRID) [PMID 36215168]; UAP1 (BioGRID) [PMID 36215168]; UAP1L1 (BioGRID) [PMID 36215168]; UBA1 (BioGRID) [PMID 36215168]; UBA2 (BioGRID) [PMID 36215168]; UBA3 (BioGRID) [PMID 36215168]; UBA5 (BioGRID) [PMID 36215168]; UBA52 (BioGRID) [PMID 36215168]; UBA6 (BioGRID) [PMID 36215168]; UBA7 (BioGRID) [PMID 36215168]; UBAC1 (BioGRID) [PMID 36215168]; UBAC2 (BioGRID) [PMID 36215168]; UBAP2 (BioGRID) [PMID 36215168]; UBAP2L (BioGRID) [PMID 36215168]; UBASH3B (BioGRID) [PMID 36215168]; UBB (BioGRID) [PMID 36215168]; UBC (BioGRID) [PMID 36215168].
TRIM67 interacts with UBE2D2 (BioGRID) [PMID 36215168]; UBE2D3 (BioGRID) [PMID 36215168]; UBE2H (BioGRID) [PMID 36215168]; UBE2I (BioGRID) [PMID 36215168]; UBE2K (BioGRID) [PMID 36215168]; UBE2L3 (BioGRID) [PMID 36215168]; UBE2M (BioGRID) [PMID 36215168]; UBE2N (BioGRID) [PMID 36215168]; UBE2NL (BioGRID) [PMID 36215168]; UBE2O (BioGRID) [PMID 36215168]; UBE2Q1 (BioGRID) [PMID 36215168]; UBE2S (BioGRID) [PMID 36215168]; UBE2V1 (BioGRID) [PMID 36215168]; UBE2V2 (BioGRID) [PMID 36215168]; UBE2Z (BioGRID) [PMID 36215168]; UBE3A (BioGRID) [PMID 36215168]; UBE3C (BioGRID) [PMID 36215168]; UBE4A (BioGRID) [PMID 36215168]; UBE4B (BioGRID) [PMID 36215168]; UBLCP1 (BioGRID) [PMID 36215168]; UBP1 (BioGRID) [PMID 36215168]; UBQLN1 (BioGRID) [PMID 36215168]; UBQLN2 (BioGRID) [PMID 36215168]; UBQLN4 (BioGRID) [PMID 36215168]; UBR1 (BioGRID) [PMID 36215168].
TRIM67 interacts with UBR2 (BioGRID) [PMID 36215168]; UBR3 (BioGRID) [PMID 36215168]; UBR4 (BioGRID) [PMID 36215168]; UBR5 (BioGRID) [PMID 36215168]; UBR7 (BioGRID) [PMID 36215168]; UBTD1 (BioGRID) [PMID 36215168]; UBTF (BioGRID) [PMID 36215168]; UBXN1 (BioGRID) [PMID 36215168]; UBXN4 (BioGRID) [PMID 36215168]; UBXN6 (BioGRID) [PMID 36215168]; UBXN7 (BioGRID) [PMID 36215168]; UCHL1 (BioGRID) [PMID 36215168]; UCHL3 (BioGRID) [PMID 36215168]; UCHL5 (BioGRID) [PMID 36215168]; UCK2 (BioGRID) [PMID 36215168]; UCKL1 (BioGRID) [PMID 36215168]; UEVLD (BioGRID) [PMID 36215168]; UFC1 (BioGRID) [PMID 36215168]; UFD1 (BioGRID) [PMID 36215168]; UFL1 (BioGRID) [PMID 36215168]; UFSP2 (BioGRID) [PMID 36215168]; UGDH (BioGRID) [PMID 36215168]; UGGT1 (BioGRID) [PMID 36215168]; UGGT2 (BioGRID) [PMID 36215168]; UGP2 (BioGRID) [PMID 36215168].
TRIM67 interacts with UHRF1 (BioGRID) [PMID 36215168]; UHRF2 (BioGRID) [PMID 36215168]; UIMC1 (BioGRID) [PMID 36215168]; UMPS (BioGRID) [PMID 36215168]; UNC119 (BioGRID) [PMID 36215168]; UNC119B (BioGRID) [PMID 36215168]; UNC13D (BioGRID) [PMID 36215168]; UNC45A (BioGRID) [PMID 36215168]; UPF1 (BioGRID) [PMID 36215168]; UPF2 (BioGRID) [PMID 36215168]; UPP1 (BioGRID) [PMID 36215168]; UQCC1 (BioGRID) [PMID 36215168]; UQCR10 (BioGRID) [PMID 36215168]; UQCRB (BioGRID) [PMID 36215168]; UQCRC1 (BioGRID) [PMID 36215168]; UQCRC2 (BioGRID) [PMID 36215168]; UQCRFS1 (BioGRID) [PMID 36215168]; UQCRFS1P1 (BioGRID) [PMID 36215168]; UQCRH (BioGRID) [PMID 36215168]; UQCRQ (BioGRID) [PMID 36215168]; URB1 (BioGRID) [PMID 36215168]; URB2 (BioGRID) [PMID 36215168]; URGCP (BioGRID) [PMID 36215168]; URI1 (BioGRID) [PMID 36215168]; UROD (BioGRID) [PMID 36215168].
TRIM67 interacts with USO1 (BioGRID) [PMID 36215168]; USP10 (BioGRID) [PMID 36215168]; USP11 (BioGRID) [PMID 36215168]; USP13 (BioGRID) [PMID 36215168]; USP14 (BioGRID) [PMID 36215168]; USP15 (BioGRID) [PMID 36215168]; USP16 (BioGRID) [PMID 36215168]; USP19 (BioGRID) [PMID 36215168]; USP22 (BioGRID) [PMID 36215168]; USP24 (BioGRID) [PMID 36215168]; USP25 (BioGRID) [PMID 36215168]; USP32 (BioGRID) [PMID 36215168]; USP34 (BioGRID) [PMID 36215168]; USP35 (BioGRID) [PMID 36215168]; USP39 (BioGRID) [PMID 36215168]; USP4 (BioGRID) [PMID 36215168]; USP47 (BioGRID) [PMID 36215168]; USP5 (BioGRID) [PMID 36215168]; USP6NL (BioGRID) [PMID 36215168]; USP7 (BioGRID) [PMID 36215168]; USP8 (BioGRID) [PMID 36215168]; USP9X (BioGRID) [PMID 36215168]; UTP14A (BioGRID) [PMID 36215168]; UTP15 (BioGRID) [PMID 36215168]; UTP18 (BioGRID) [PMID 36215168].
TRIM67 interacts with UTP20 (BioGRID) [PMID 36215168]; UTP25 (BioGRID) [PMID 36215168]; UTP3 (BioGRID) [PMID 36215168]; UTP4 (BioGRID) [PMID 36215168]; UTP6 (BioGRID) [PMID 36215168]; UTRN (BioGRID) [PMID 36215168]; UXS1 (BioGRID) [PMID 36215168]; VAC14 (BioGRID) [PMID 36215168]; VAMP2 (BioGRID) [PMID 36215168]; VAMP7 (BioGRID) [PMID 36215168]; VANGL2 (BioGRID) [PMID 36215168]; VAPA (BioGRID) [PMID 36215168]; VAPB (BioGRID) [PMID 36215168]; VARS1 (BioGRID) [PMID 36215168]; VASP (BioGRID) [PMID 36215168]; VAT1 (BioGRID) [PMID 36215168]; VAT1L (BioGRID) [PMID 36215168]; VAV2 (BioGRID) [PMID 36215168]; VAV3 (BioGRID) [PMID 36215168]; VBP1 (BioGRID) [PMID 36215168]; VCL (BioGRID) [PMID 36215168]; VCP (BioGRID) [PMID 33378226, 36215168]; VCPIP1 (BioGRID) [PMID 36215168]; VDAC1 (BioGRID) [PMID 36215168]; VDAC2 (BioGRID) [PMID 36215168].
TRIM67 interacts with VDAC3 (BioGRID) [PMID 36215168]; VEZT (BioGRID) [PMID 36215168]; VGF (BioGRID) [PMID 36215168]; VIM (BioGRID) [PMID 36215168]; VIPAS39 (BioGRID) [PMID 36215168]; VIRMA (BioGRID) [PMID 36215168]; VKORC1L1 (BioGRID) [PMID 36215168]; VMP1 (BioGRID) [PMID 36215168]; VPS11 (BioGRID) [PMID 36215168]; VPS13A (BioGRID) [PMID 36215168]; VPS13C (BioGRID) [PMID 36215168]; VPS16 (BioGRID) [PMID 36215168]; VPS18 (BioGRID) [PMID 36215168]; VPS26A (BioGRID) [PMID 36215168]; VPS26B (BioGRID) [PMID 36215168]; VPS29 (BioGRID) [PMID 36215168]; VPS33A (BioGRID) [PMID 36215168]; VPS33B (BioGRID) [PMID 36215168]; VPS35 (BioGRID) [PMID 36215168]; VPS35L (BioGRID) [PMID 36215168]; VPS39 (BioGRID) [PMID 36215168]; VPS41 (BioGRID) [PMID 36215168]; VPS45 (BioGRID) [PMID 36215168]; VPS4A (BioGRID) [PMID 36215168]; VPS4B (BioGRID) [PMID 36215168].
TRIM67 interacts with VPS50 (BioGRID) [PMID 36215168]; VPS51 (BioGRID) [PMID 36215168]; VPS52 (BioGRID) [PMID 36215168]; VPS53 (BioGRID) [PMID 36215168]; VPS8 (BioGRID) [PMID 36215168]; VRK1 (BioGRID) [PMID 36215168]; VSNL1 (BioGRID) [PMID 36215168]; VTA1 (BioGRID) [PMID 36215168]; VWA5A (BioGRID) [PMID 36215168]; VWA8 (BioGRID) [PMID 36215168]; WAPL (BioGRID) [PMID 36215168]; WARS1 (BioGRID) [PMID 36215168]; WASF1 (BioGRID) [PMID 36215168]; WASF2 (BioGRID) [PMID 36215168]; WASH3P (BioGRID) [PMID 36215168]; WASH6P (BioGRID) [PMID 36215168]; WASHC1 (BioGRID) [PMID 36215168]; WASHC2A (BioGRID) [PMID 36215168]; WASHC2C (BioGRID) [PMID 36215168]; WASHC4 (BioGRID) [PMID 36215168]; WASHC5 (BioGRID) [PMID 36215168]; WASL (BioGRID) [PMID 36215168]; WBP11 (BioGRID) [PMID 36215168]; WBP2 (BioGRID) [PMID 36215168]; WDFY1 (BioGRID) [PMID 36215168].
TRIM67 interacts with WDFY3 (BioGRID) [PMID 36215168]; WDHD1 (BioGRID) [PMID 36215168]; WDR1 (BioGRID) [PMID 36215168]; WDR11 (BioGRID) [PMID 36215168]; WDR12 (BioGRID) [PMID 36215168]; WDR13 (BioGRID) [PMID 36215168]; WDR18 (BioGRID) [PMID 36215168]; WDR20 (BioGRID) [PMID 36215168]; WDR26 (BioGRID) [PMID 36215168]; WDR3 (BioGRID) [PMID 36215168]; WDR36 (BioGRID) [PMID 36215168]; WDR4 (BioGRID) [PMID 36215168]; WDR41 (BioGRID) [PMID 36215168]; WDR43 (BioGRID) [PMID 36215168]; WDR44 (BioGRID) [PMID 36215168]; WDR46 (BioGRID) [PMID 36215168]; WDR47 (BioGRID) [PMID 36215168]; WDR48 (BioGRID) [PMID 36215168]; WDR5 (BioGRID) [PMID 36215168]; WDR54 (BioGRID) [PMID 36215168]; WDR55 (BioGRID) [PMID 36215168]; WDR6 (BioGRID) [PMID 36215168]; WDR62 (BioGRID) [PMID 36215168]; WDR7 (BioGRID) [PMID 36215168]; WDR70 (BioGRID) [PMID 36215168].
TRIM67 interacts with WDR75 (BioGRID) [PMID 36215168]; WDR77 (BioGRID) [PMID 36215168]; WDR82 (BioGRID) [PMID 36215168]; WDR91 (BioGRID) [PMID 36215168]; WFS1 (BioGRID) [PMID 36215168]; WIPI2 (BioGRID) [PMID 36215168]; WIZ (BioGRID) [PMID 36215168]; WNK1 (BioGRID) [PMID 36215168]; WNK3 (BioGRID) [PMID 36215168]; WRNIP1 (BioGRID) [PMID 36215168]; WTAP (BioGRID) [PMID 36215168]; WWC3 (BioGRID) [PMID 36215168]; XAB2 (BioGRID) [PMID 36215168]; XIAP (BioGRID) [PMID 36215168]; XPC (BioGRID) [PMID 36215168]; XPNPEP1 (BioGRID) [PMID 36215168]; XPNPEP3 (BioGRID) [PMID 36215168]; XPO1 (BioGRID) [PMID 36215168]; XPO4 (BioGRID) [PMID 36215168]; XPO5 (BioGRID) [PMID 36215168]; XPO6 (BioGRID) [PMID 36215168]; XPO7 (BioGRID) [PMID 36215168]; XPOT (BioGRID) [PMID 36215168]; XPR1 (BioGRID) [PMID 36215168]; XRCC1 (BioGRID) [PMID 36215168].
TRIM67 interacts with XRCC4 (BioGRID) [PMID 36215168]; XRCC5 (BioGRID) [PMID 36215168]; XRCC6 (BioGRID) [PMID 36215168]; XRN1 (BioGRID) [PMID 36215168]; XRN2 (BioGRID) [PMID 36215168]; XXYLT1 (BioGRID) [PMID 36215168]; YAP1 (BioGRID) [PMID 36215168]; YARS1 (BioGRID) [PMID 36215168]; YARS2 (BioGRID) [PMID 36215168]; YBX1 (BioGRID) [PMID 36215168]; YBX3 (BioGRID) [PMID 36215168]; YES1 (BioGRID) [PMID 36215168]; YIPF3 (BioGRID) [PMID 36215168]; YJU2 (BioGRID) [PMID 36215168]; YKT6 (BioGRID) [PMID 36215168]; YLPM1 (BioGRID) [PMID 36215168]; YME1L1 (BioGRID) [PMID 36215168]; YTHDC1 (BioGRID) [PMID 36215168]; YTHDC2 (BioGRID) [PMID 36215168]; YTHDF1 (BioGRID) [PMID 36215168]; YTHDF2 (BioGRID) [PMID 36215168]; YTHDF3 (BioGRID) [PMID 36215168]; YWHAB (BioGRID) [PMID 36215168]; YWHAE (BioGRID) [PMID 33378226, 36215168]; YWHAG (BioGRID) [PMID 36215168].
TRIM67 interacts with YWHAH (BioGRID) [PMID 36215168]; YWHAQ (BioGRID) [PMID 36215168]; YWHAZ (BioGRID) [PMID 36215168]; YY1 (BioGRID) [PMID 36215168]; YY2 (BioGRID) [PMID 36215168]; ZC3H13 (BioGRID) [PMID 36215168]; ZC3H14 (BioGRID) [PMID 36215168]; ZC3H15 (BioGRID) [PMID 36215168]; ZC3H18 (BioGRID) [PMID 36215168]; ZC3H4 (BioGRID) [PMID 36215168]; ZC3H7A (BioGRID) [PMID 36215168]; ZC3H7B (BioGRID) [PMID 36215168]; ZC3HAV1 (BioGRID) [PMID 36215168]; ZC3HC1 (BioGRID) [PMID 36215168]; ZCCHC3 (BioGRID) [PMID 36215168]; ZCCHC8 (BioGRID) [PMID 36215168]; ZDHHC13 (BioGRID) [PMID 36215168]; ZDHHC17 (BioGRID) [PMID 36215168]; ZEB1 (BioGRID) [PMID 36215168]; ZER1 (BioGRID) [PMID 36215168]; ZFP36L2 (BioGRID) [PMID 36215168]; ZFP91 (BioGRID) [PMID 36215168]; ZFP91-CNTF (BioGRID) [PMID 36215168]; ZFPL1 (BioGRID) [PMID 36215168]; ZFR (BioGRID) [PMID 36215168].
TRIM67 interacts with ZFTRAF1 (BioGRID) [PMID 36215168]; ZFYVE1 (BioGRID) [PMID 36215168]; ZFYVE16 (BioGRID) [PMID 36215168]; ZFYVE27 (BioGRID) [PMID 36215168]; ZGPAT (BioGRID) [PMID 36215168]; ZMIZ1 (BioGRID) [PMID 36215168]; ZMIZ2 (BioGRID) [PMID 36215168]; ZMPSTE24 (BioGRID) [PMID 36215168]; ZMYM3 (BioGRID) [PMID 36215168]; ZMYND8 (BioGRID) [PMID 36215168]; ZNF207 (BioGRID) [PMID 36215168]; ZNF280C (BioGRID) [PMID 36215168]; ZNF326 (BioGRID) [PMID 36215168]; ZNF428 (BioGRID) [PMID 36215168]; ZNF451 (BioGRID) [PMID 36215168]; ZNF512 (BioGRID) [PMID 36215168]; ZNF512B (BioGRID) [PMID 36215168]; ZNF592 (BioGRID) [PMID 36215168]; ZNF598 (BioGRID) [PMID 36215168]; ZNF622 (BioGRID) [PMID 36215168]; ZNF638 (BioGRID) [PMID 36215168]; ZNF687 (BioGRID) [PMID 36215168]; ZNFX1 (BioGRID) [PMID 36215168]; ZNG1A (BioGRID) [PMID 36215168]; ZNG1B (BioGRID) [PMID 36215168].
TRIM67 interacts with ZNG1C (BioGRID) [PMID 36215168]; ZNG1E (BioGRID) [PMID 36215168]; ZNG1F (BioGRID) [PMID 36215168]; ZPR1 (BioGRID) [PMID 36215168]; ZRANB2 (BioGRID) [PMID 36215168]; ZSWIM8 (BioGRID) [PMID 36215168]; ZW10 (BioGRID) [PMID 36215168]; ZWILCH (BioGRID) [PMID 36215168]; ZWINT (BioGRID) [PMID 36215168]; ZYG11B (BioGRID) [PMID 36215168]; ZYX (BioGRID) [PMID 36215168]; ZZEF1 (BioGRID) [PMID 36215168].